Organism: Drosophila melanogaster
Source: FlyEnrichr library KEGG 2019
Set type: genes taking part in a curated pathway

Genes (29):
- Akr1B (Aldo-keto reductase 1B)
- Ald1 (Aldolase 1)
- Ald2 (Aldolase 2)
- ARY (Aldo-keto reductase on Y)
- CG10638 (uncharacterized protein)
- CG10863 (uncharacterized protein)
- CG12289 (uncharacterized protein)
- CG12766 (uncharacterized protein)
- CG6083 (uncharacterized protein)
- CG7328 (uncharacterized protein)
- CG7335 (uncharacterized protein)
- CG7551 (uncharacterized protein)
- CG9436 (uncharacterized protein)
- fbp (fructose-1,6-bisphosphatase)
- Gmd (GDP-mannose 4,6-dehydratase)
- Gmer (GDP-4-keto-6-deoxy-D-mannose 3,5-epimerase/4-reductase)
- Gmppa (GDP-mannose pyrophosphorylase A)
- Gmppb (GDP-mannose pyrophosphorylase B)
- Hex-A (Hexokinase A)
- Hex-C (Hexokinase C)
- Hex-t1 (Hexokinase testis 1)
- Hex-t2 (Hexokinase testis 2)
- Mpi (Mannose phosphate isomerase)
- Pfk (Phosphofructokinase)
- Pfrx (6-phosphofructo-2-kinase)
- Pmm2 (Phosphomannomutase type 2)
- Sodh1 (Sorbitol dehydrogenase 1)
- Sodh2 (Sorbitol dehydrogenase 2)
- Tpi (Triose phosphate isomerase)

Gene set: Fructose and mannose metabolism
